Organism: Mus musculus
Source: miEAA, GO Annotations indirect mature

microRNAs (196):
mmu-miR-129-5p, mmu-miR-7a-5p, mmu-miR-107-3p, mmu-miR-22-3p, mmu-miR-466d-3p, mmu-miR-543-3p, mmu-miR-125b-5p, mmu-miR-669c-3p, mmu-miR-297a-5p, mmu-miR-1198-5p, mmu-miR-292a-5p, mmu-miR-203-5p, mmu-miR-467g, mmu-miR-3074-1-3p, mmu-miR-200a-3p, mmu-miR-1188-5p, mmu-miR-491-5p, mmu-miR-466e-3p, mmu-miR-466p-5p, mmu-miR-30a-5p, mmu-miR-466m-3p, mmu-miR-741-3p, mmu-miR-125b-1-3p, mmu-miR-539-3p, mmu-miR-10a-3p,
mmu-miR-1195, mmu-miR-343, mmu-miR-186-5p, mmu-miR-30d-5p, mmu-miR-675-3p, mmu-miR-134-5p, mmu-miR-1942, mmu-miR-466l-5p, mmu-miR-466o-3p, mmu-miR-429-3p, mmu-miR-204-5p, mmu-miR-3089-5p, mmu-miR-20b-5p, mmu-miR-3064-5p, mmu-miR-16-5p, mmu-miR-369-3p, mmu-miR-298-5p, mmu-miR-3102-3p, mmu-miR-466e-5p, mmu-miR-181a-5p, mmu-miR-1199-5p, mmu-miR-181d-5p, mmu-miR-34a-5p, mmu-miR-195a-5p, mmu-miR-338-5p,
mmu-miR-5114, mmu-miR-297c-5p, mmu-miR-340-5p, mmu-miR-466c-3p, mmu-miR-106a-5p, mmu-miR-9-5p, mmu-miR-1955-5p, mmu-miR-451a, mmu-miR-182-5p, mmu-miR-539-5p, mmu-miR-24-3p, mmu-miR-546, mmu-miR-17-3p, mmu-miR-541-5p, mmu-miR-206-3p, mmu-miR-215-5p, mmu-miR-15a-5p, mmu-miR-17-5p, mmu-miR-1839-3p, mmu-miR-758-3p, mmu-miR-370-3p, mmu-miR-10a-5p, mmu-miR-214-3p, mmu-miR-466f-3p, mmu-miR-181c-5p,
mmu-miR-129-2-3p, mmu-miR-146b-5p, mmu-miR-590-3p, mmu-miR-329-3p, mmu-miR-5135, mmu-miR-26a-5p, mmu-miR-466q, mmu-miR-344d-3p, mmu-miR-140-5p, mmu-miR-374c-5p, mmu-miR-3092-3p, mmu-miR-1964-5p, mmu-miR-210-3p, mmu-miR-344c-3p, mmu-miR-3085-3p, mmu-miR-339-5p, mmu-miR-200c-3p, mmu-miR-30e-5p, mmu-miR-434-3p, mmu-miR-669m-3p, mmu-miR-706, mmu-miR-3090-3p, mmu-miR-362-3p, mmu-miR-466i-5p, mmu-miR-34b-5p,
mmu-miR-495-3p, mmu-miR-466p-3p, mmu-miR-374b-5p, mmu-miR-290a-5p, mmu-miR-10b-5p, mmu-let-7c-5p, mmu-miR-324-3p, mmu-miR-27a-5p, mmu-miR-344-3p, mmu-miR-185-5p, mmu-miR-466d-5p, mmu-miR-143-3p, mmu-miR-3473c, mmu-miR-362-5p, mmu-miR-466c-5p, mmu-miR-344e-3p, mmu-miR-30c-5p, mmu-miR-344f-3p, mmu-miR-297b-5p, mmu-miR-138-5p, mmu-miR-3082-5p, mmu-miR-301b-3p, mmu-miR-511-5p, mmu-miR-5113, mmu-miR-466k,
mmu-miR-3106-5p, mmu-miR-192-5p, mmu-miR-144-3p, mmu-miR-690, mmu-miR-19b-3p, mmu-miR-1264-3p, mmu-miR-149-5p, mmu-miR-211-5p, mmu-miR-375-3p, mmu-miR-31-5p, mmu-miR-1a-3p, mmu-miR-101a-3p, mmu-miR-199a-5p, mmu-miR-150-5p, mmu-miR-1b-5p, mmu-miR-361-5p, mmu-miR-200b-3p, mmu-miR-217-5p, mmu-miR-1187, mmu-miR-709, mmu-miR-3473b, mmu-miR-532-5p, mmu-miR-101b-3p, mmu-miR-3075-5p, mmu-miR-680,
mmu-miR-449a-5p, mmu-miR-384-5p, mmu-miR-128-3p, mmu-miR-30b-5p, mmu-miR-6908-3p, mmu-miR-876-3p, mmu-miR-466a-5p, mmu-miR-7b-5p, mmu-miR-5101, mmu-miR-122-5p, mmu-miR-466o-5p, mmu-miR-410-3p, mmu-miR-759, mmu-miR-363-5p, mmu-miR-669f-3p, mmu-miR-3473a, mmu-miR-665-3p, mmu-miR-425-5p, mmu-miR-466b-5p, mmu-miR-511-3p, mmu-miR-666-3p, mmu-miR-466n-3p, mmu-miR-466b-3p, mmu-miR-466a-3p, mmu-miR-23a-3p,
mmu-miR-1192, mmu-miR-381-3p, mmu-miR-29a-3p, mmu-miR-145a-5p, mmu-miR-216a-5p, mmu-miR-467f, mmu-miR-804, mmu-miR-380-3p, mmu-miR-377-3p, mmu-miR-181b-5p, mmu-miR-129-1-3p, mmu-miR-882, mmu-miR-297b-3p, mmu-miR-136-5p, mmu-miR-696, mmu-miR-124-3p, mmu-miR-466l-3p, mmu-miR-466i-3p, mmu-miR-3087-3p, mmu-miR-29b-3p, mmu-miR-139-5p

microRNA set: euchromatin (GO:0000791)
